Organism: Homo sapiens
Source: Enrichr library PheWeb 2019
Set type: genes mapped to variants associated with a trait
Resource: http://pheweb.sph.umich.edu/

Genes (22):
- CADPS (calcium dependent secretion activator)
- KLF12 (KLF transcription factor 12)
- LYPD2 (LY6/PLAUR domain containing 2)
- PEX11G (peroxisomal biogenesis factor 11 gamma)
- LYNX1 (Ly6/neurotoxin 1)
- CHST3 (carbohydrate sulfotransferase 3)
- SAMD12 (sterile alpha motif domain containing 12)
- GPR75-ASB3 (GPR75-ASB3 readthrough)
- MIOS (meiosis regulator for oocyte development)
- AUTS2 (activator of transcription and developmental regulator AUTS2)
- KCNB2 (potassium voltage-gated channel subfamily B member 2)
- MAGEA8 (MAGE family member A8)
- CNTN5 (contactin 5)
- SYMPK (symplekin scaffold protein)
- MYO3B (myosin IIIB)
- CDH8 (cadherin 8)
- NOX4 (NADPH oxidase 4)
- BHLHE22 (basic helix-loop-helix family member e22)
- ULK4 (unc-51 like kinase 4)
- SEPTIN14 (septin 14)
- DAB1 (DAB adaptor protein 1)
- TAFA5 (TAFA chemokine like family member 5)

Set: Dizziness and giddiness (Light-headedness and vertigo)
